Structure: lip
Species: Mus musculus
Database: Alliance of Genome Resources curated wild-type expression
Identifier: EMAPA:32839
Parent terms: part of oral region
Child terms with annotated genes: lower lip (145); upper lip (158); lip skin (12)
Aspect: anatomical structure

Genes expressed here (26):
- Acp5 (acid phosphatase 5, tartrate resistant): (TS26, RNA in situ) PMID:10853965
- Aoc3 (amine oxidase, copper containing 3): (TS22, immunohistochemistry) PMID:18729210
- Bmp2 (bone morphogenetic protein 2): (TS21, RNA in situ) PMID:7577436
- Bmp4 (bone morphogenetic protein 4): (TS20, RNA in situ) PMID:18586087
- Bmp6 (bone morphogenetic protein 6): (TS24, RNA in situ) PMID:2481605
- Ccn2 (cellular communication network factor 2): (TS26, RNA in situ) PMID:12712324
- Col6a1 (collagen, type VI, alpha 1): (TS21, RNA in situ) PMID:8853993
- Csrp2 (cysteine and glycine-rich protein 2): (TS21, RNA in situ) PMID:11748300
- Ddx59 (DEAD box helicase 59): (TS21, RNA in situ) PMID:23972372
- Egfl6 (EGF-like-domain, multiple 6): (TS22, RNA in situ) PMID:11044626
- Epha7 (Eph receptor A7): (TS20, immunohistochemistry) PMID:10640695; (TS22, immunohistochemistry) PMID:10640695; 1 more
- Foxo1 (forkhead box O1): (TS24, knock-in reporter) PMID:21397048
- Gpc6 (glypican 6): (TS21, RNA in situ) PMID:10480909
- Hr (Hr, lysine demethylase and nuclear receptor corepressor): (TS26, RNA in situ) PMID:10536052
- Mir205 (microRNA 205): (TS22, RNA in situ) PMID:26864490; (TS21, RNA in situ) PMID:26864490
- Msx1 (msh homeobox 1): (TS20, RNA in situ) PMID:7577436; (TS21, RNA in situ) PMID:7577436; 1 more
- Pitx3 (paired-like homeodomain transcription factor 3): (TS23, RNA in situ) PMID:9620774
- Rell2 (RELT-like 2): (TS24, immunohistochemistry) PMID:18757743
- Scube3 (signal peptide, CUB domain, EGF-like 3): (TS20, knock-in reporter) PMID:20957652
- Tgfbr1 (transforming growth factor, beta receptor I): (TS22, immunohistochemistry) PMID:7641785
- Tgfbr2 (transforming growth factor, beta receptor II): (TS23, immunohistochemistry) PMID:7641785
- Vim (vimentin): (TS22, immunohistochemistry) PMID:18729210
- Vsx2 (visual system homeobox 2): (TS21, RNA in situ) PMID:7914735
- Vwa1 (von Willebrand factor A domain containing 1): (TS24, immunohistochemistry) PMID:18757743
- Vwc2 (von Willebrand factor C domain containing 2): (TS24, immunohistochemistry) PMID:18757743
- Wls (wntless WNT ligand secretion mediator): (TS22, RNA in situ) PMID:20549736; (TS22, immunohistochemistry) PMID:20549736

Further genes annotated to more specific terms (177):
Adamts12, Alb, Ankrd17, Apod, Aqp1, Arpp21, Atp6v1b1, Avpr1a, Bambi, Begain, Bmp3, Btbd3, Cacna1d, Cacna2d2, Casp14, Cd248, Cd47, Cdh13, Cdh2, Cdon, Cep83, Chrm2, Chst2, Cilp, Clcf1,
Cma1, Corin, Crabp2, Crlf1, Cspg4, Ctnna2, Cxcl12, D16Ertd472e, Dab1, Ddit4l, Dhrs2, Dipk1c, Dlk1, Dpt, Eln, Emx2, En1, Entpd3, Epha3, Eya1, Fat3, Fbln5, Fbxo32, Fibin, Fkbp1a,
Flrt3, Fndc1, Foxd1, Foxd3, Gdf10, Gfra1, Glce, Glis3, Gpc1, Gpm6a, Gpx7, Gucy1b1, Hand2, Hdac1, Hpgd, Hsd17b4, Ifitm1, Igh-VS107, Igsf10, Il33, Irs2, Irx4, Itga8, Ivns1abp, Jtb,
Kcnj14, Kcnk1, Kera, Krt10, Krt14, Krtap13, Lama4, Lef1, Lhx8, Lmcd1, Loricrin, Lrrc32, Lrriq1, Lrrn1, Lrrn3, Lrrtm3, Ltbp2, Man1a, Mef2c, Met, Mir16-1, Mir16-2, Mir181a-1, Mir181a-2, Mir181c,
Mir200c, Mir721, Mkln1, Mmp17, Mmp2, Msx2, Nbl1, Nefm, Nfatc2, Nkx2-5, Nr2f2, Nsd2, Nts, Ogn, Osr1, Otx1, Pam, Pamr1, Pax3, Pde3a, Pitx1, Plk2, Plpp3, Pou3f3, Prdm16,
Prlr, Psd, Rab13, Rab27a, Rdh10, Rgs16, Robo1, Rspo2, S100a1, S100a10, S1pr3, Sall3, Satb2, Serpine2, Sgk1, Slc24a3, Slc26a7, Slc38a7, Slc44a5, Slc6a2, Slc9b2, Slit3, Snap25, Sned1, Sostdc1,
Sox10, Srpx2, Stmn2, Stx2, Sumo1, Svep1, Syt13, Tac1, Tbx15, Tbx18, Tcf7, Tcf7l2, Thbs1, Thsd4, Tle2, Tmem26, Tnc, Tnfrsf21, Tox, Tpsab1, Tpsb2, Trps1, Unc5b, Unc5c, Unc5d,
Vcan, Zeb2
